GO term: centrosomal core
Species: Dictyostelium discoideum
Database: Gene Ontology annotations
Description: The core region of the centrosome, a layered structure containing proteins, surrounded by the centrosomal corona. The core duplicates once per cell cycle at the G2/M transition when two outer layers form the mitotic spindle poles.
Identifier: GO:0140918
Synonyms: centrosome core
Parent terms: is a cellular anatomical structure; part of centrosome
Aspect: cellular component
Evidence codes: IDA direct assay

Genes annotated directly (3):
- DDB_G0283111 (centrosomal protein 75 kDa): is active in, IDA PMID:28104305
- DDB_G0292142 (centrosomal protein 39 kDa): is active in, IDA PMID:28104305
- DDB_G0275495 (centrosomal protein 91 kDa): is active in, IDA PMID:28104305
